Organism: Homo sapiens
Source: Enrichr library PFOCR Pathways 2023
Set type: genes read from a pathway figure of a published paper
Resource: https://pfocr.wikipathways.org/

Genes (31):
RBP1, CTBP1, EGR2, PLIN1, MNAT1, LEP, FBXW7, SMAD3, LPL, FGF1, FOXC2, NFATC4, FABP4, CTBP2, CLOCK, BMP4, HIF1A, MSC, ATG7, ATG5, TXNIP, LPIN1, BMP2, BSCL2, XBP1,
KLF3, SETDB1, SIRT2, TCF7, SOX9, EBF1

Gene list: PMC5148031 F5
Study: PMC5148031
